viral gene expression
Rattus norvegicus, Gene Ontology annotations

A process by which a viral gene is converted into a mature gene product or products (proteins or RNA). This includes viral transcription, processing to produce a mature RNA product, and viral translation.

Identifier: GO:0019080
Synonyms: viral genome expression
Parent terms: is a viral process
Child terms with annotated genes: viral translation (16); viral protein processing (2); viral transcription (5)
Aspect: biological process
Evidence codes: ISO sequence orthology

Genes annotated directly (1):
- Drc2 (dynein regulatory complex subunit 2): acts upstream of or within, ISO

Further genes annotated to more specific terms (23):
Ccnt2, Csde1, Denr, Dhx9, Eif2ak4, Eif2d, Eif3a, Eif3b, Eif3d, Eif3f, Eif3g, Eif3l, Gtf2b, Mcts1, Mon1b, Pcbp2, Ptbp1, Shfl, Spcs1, Spcs3, Ssb, Ssbl1, Usf1
